Organism: Saccharomyces cerevisiae S288C
Source: Saccharomyces Genome Database phenotype annotations

Genes whose perturbation gives this phenotype (1):
- DAK1 (dihydroxyacetone kinase): overexpression, classical genetics, small increase in density relative to decreased survival in wt cells due to the toxic effects of DHA PMID:12401799

Phenotype: viability: increased (dihydroxyacetone)
Parent terms: is a viability: increased
